Organism: Arabidopsis thaliana
Source: Gene Ontology annotations
Aspect: molecular function
Evidence codes: IBA biological aspect of ancestor; IEA electronic annotation; IPI physical interaction; TAS traceable author statement

Genes annotated directly (4):
- EMB2766: enables, TAS PMID:41022737; IEA; IBA
- SAR3 (SUPPRESSOR OF AUXIN RESISTANCE 3): enables, IPI with HOS1 PMID:31826964; IEA
- LNO1: enables, IEA
- MOS7: enables, IEA

Genes annotated directly: enables, IEA; IBA (10):
- AT1G10390 (Nucleoporin autopeptidase)
- AT1G59660 (Nucleoporin autopeptidase)
- AT2G05120 (Nucleoporin, Nup133/Nup155-like protein)
- AT2G41620 (Nucleoporin interacting component (Nup93/Nic96-like) family protein)
- AT3G14120
- AT3G16310 (mitotic phosphoprotein N' end (MPPN) family protein)
- AT3G57350 (Nucleoporin interacting component (Nup93/Nic96-like) family protein)
- AT4G37130 (hydroxyproline-rich glycoprotein family protein)
- AT4G38760 (nucleoporin (DUF3414))
- NUP155 (nucleoporin 155)

Genes annotated directly: enables, IBA (6):
AT1G24310, AT1G63540, AT4G32910, EMB3142, NUA, SAR1

GO term: structural constituent of nuclear pore
The action of a molecule that contributes to the structural integrity of the nuclear pore complex, a protein-lined channel in the nuclear envelope that allows the transfer of macromolecules.
Identifier: GO:0017056
Synonyms: nucleocytoplasmic transporter activity
Parent terms: is a structural molecule activity
